Gene set: TG(16:1(9Z)/20:5(5Z,8Z,11Z,14Z,17Z)/20:3(5Z,8Z,11Z))
Species: Homo sapiens
Database: Harmonizome dataset HMDB Metabolites of Enzymes
Link: http://www.hmdb.ca/metabolites/HMDB48989
Set type: metabolite
Association: protein-metabolite associations by manual literature curation
Measurement: association by literature curation

Genes (34):
- APOA1 (apolipoprotein A1)
- APOA4 (apolipoprotein A4)
- APOA5 (apolipoprotein A5)
- APOB (apolipoprotein B)
- APOC3 (apolipoprotein C3)
- APOE (apolipoprotein E)
- CD36 (CD36 molecule (CD36 blood group))
- CEL (carboxyl ester lipase)
- CES1 (carboxylesterase 1)
- CETP (cholesteryl ester transfer protein)
- CPT1A (carnitine palmitoyltransferase 1A)
- CPT1B (carnitine palmitoyltransferase 1B)
- CPT2 (carnitine palmitoyltransferase 2)
- DGAT1 (diacylglycerol O-acyltransferase 1)
- DGAT2 (diacylglycerol O-acyltransferase 2)
- LIPA (lipase A, lysosomal acid type)
- LIPC (lipase C, hepatic type)
- LIPE (lipase E, hormone sensitive type)
- LIPF (lipase F, gastric type)
- LIPG (lipase G, endothelial type)
- LPL (lipoprotein lipase)
- MGLL (monoglyceride lipase)
- MOGAT1 (monoacylglycerol O-acyltransferase 1)
- MOGAT2 (monoacylglycerol O-acyltransferase 2)
- MOGAT3 (monoacylglycerol O-acyltransferase 3)
- MTTP (microsomal triglyceride transfer protein)
- P4HB (prolyl 4-hydroxylase subunit beta)
- PLB1 (phospholipase B1)
- PNLIP (pancreatic lipase)
- PNLIPRP1 (pancreatic lipase related protein 1)
- PNLIPRP2 (pancreatic lipase related protein 2 (gene/pseudogene))
- PNPLA3 (patatin like domain 3, 1-acylglycerol-3-phosphate O-acyltransferase)
- PNPLA4 (patatin like domain 4, phospholipase and triacylglycerol lipase)
- SLC27A1 (solute carrier family 27 member 1)
